normal G-quadruplex DNA binding
Schizosaccharomyces pombe, PomBase single-locus phenotype annotations

A molecular function phenotype in which occurrence of G-quadruplex DNA binding by a gene product is normal (i.e. indistinguishable from wild type). The relevant gene product may be encoded by the mutated gene, or by a different gene.

Identifier: FYPO:0006654
Synonyms: normal G-quartet DNA binding; normal G4 DNA binding
Parent terms: is a normal DNA binding

Genes whose perturbation gives this phenotype (1):
- pfh1 (DNA repair and recombination protein): pfh1-L430P (amino_acid_mutation, Not assayed or wild type, gel electrophoresis) PMID:30053106; pfh1-delta21 (partial_amino_acid_deletion, Not assayed or wild type, gel electrophoresis) PMID:30053106; pfh1-L430A (amino_acid_mutation, Not assayed or wild type, gel electrophoresis) PMID:30053106; 1 more
